Organism: Homo sapiens
Source: Alliance of Genome Resources disease annotations
Evidence codes: IAGP association of genotype and phenotype

Associated genes (1):
- B9D1 (B9 domain containing 1): implicated, IAGP

Disease: Meckel syndrome 9
A Meckel syndrome that has material basis in compound heterozygous mutation in the B9D1 gene on chromosome 17p11.2.
Identifier: DOID:0061294
Synonyms: Meckel Syndrome, Type 9; MKS9
Parent terms: is a autosomal recessive disease; is a Meckel syndrome
